# actomyosin contractile ring

Organism: Nakaseomyces glabratus CBS 138
Source: Gene Ontology annotations
Aspect: cellular component
Evidence codes: IEA electronic annotation

A cytoskeletal structure composed of actin filaments and myosin that forms beneath the plasma membrane of many cells, including animal cells and yeast cells, in a plane perpendicular to the axis of the spindle, i.e. the cell division plane. In animal cells, the contractile ring is located at the cleavage furrow. In budding fungal cells, e.g. mitotic S. cerevisiae cells, the contractile ring forms at the mother-bud neck before mitosis.

Genes annotated directly (1):
- CAGL0G04895g: located in, IEA

Further genes annotated to more specific terms (27):
- ACT1 (actin)
- BMH1(B)
- CAGL0B02035g
- CAGL0E03564g
- CAGL0F00275g
- CAGL0F01397g
- CAGL0F05269g
- CAGL0F05885g
- CAGL0F07491g
- CAGL0G03047g
- CAGL0G06754g
- CAGL0G10065g
- CAGL0H00891g
- CAGL0H06281g
- CAGL0H10516g
- CAGL0I01188g
- CAGL0I09064g
- CAGL0I09218g
- CAGL0J00693g
- CAGL0J08206g
- CAGL0L08338g
- CAGL0M01650g
- CAGL0M10153g
- CNA1
- COF1 (cofilin)
- CRN1 (coronin)
- FKS1 (1,3-beta-D-glucan synthase)

Identifier: GO:0005826
Synonyms: CAR; contractile actomyosin ring
Parent terms: is a contractile ring; part of cortical actin cytoskeleton; part of cell division site
Child terms with annotated genes: mitotic actomyosin contractile ring (27)
